Organism: Homo sapiens
Source: DisGeNET, all sources
Class: Disease or Syndrome

Score 0.3 or more (13):
TPO, TSHR, DUOX2, FOXE1, PAX8, TG, IGSF1, NKX2-1, GLIS3, TSHB, IYD, POU1F1, CDCA8

Score 0.1 to 0.3 (37):
- TRHR (thyrotropin releasing hormone receptor)
- BGLAP (bone gamma-carboxyglutamate protein)
- RUNX2 (RUNX family transcription factor 2)
- EGR1 (early growth response 1)
- G6PD (glucose-6-phosphate dehydrogenase)
- GH1 (growth hormone 1)
- GHR (growth hormone receptor)
- IGF1 (insulin like growth factor 1)
- INHBB (inhibin subunit beta B)
- NEFM (neurofilament medium chain)
- NEFH (neurofilament heavy chain)
- NEFL (neurofilament light chain)
- NGFR (nerve growth factor receptor)
- ARPC5 (actin related protein 2/3 complex subunit 5)
- ATP5PD (ATP synthase peripheral stalk subunit d)
- PPARGC1A (PPARG coactivator 1 alpha)
- NKX2-5 (NK2 homeobox 5)
- GATA6 (GATA binding protein 6)
- GNB1 (G protein subunit beta 1)
- MC2R (melanocortin 2 receptor)
- PDE4D (phosphodiesterase 4D)
- PRKAR1A (protein kinase cAMP-dependent type I regulatory subunit alpha)
- SLC5A5 (solute carrier family 5 member 5)
- STAR (steroidogenic acute regulatory protein)
- THRA (thyroid hormone receptor alpha)
- KDM6A (lysine demethylase 6A)
- KMT2D (lysine methyltransferase 2D)
- TXNRD2 (thioredoxin reductase 2)
- ADNP (activity dependent neuroprotector homeobox)
- NNT (nicotinamide nucleotide transhydrogenase)
- MRAP (melanocortin 2 receptor accessory protein)
- TBC1D24 (TBC1 domain family member 24)
- TUBB1 (tubulin beta 1 class VI)
- TRAPPC9 (trafficking protein particle complex subunit 9)
- ADAMTSL1 (ADAMTS like 1)
- B3GLCT (beta 3-glucosyltransferase)
- DUOXA2 (dual oxidase maturation factor 2)

Score below 0.1, mostly text-mined (44):
- DUOX1 (dual oxidase 1)
- GNAS (GNAS complex locus)
- SLC26A4 (solute carrier family 26 member 4)
- TTF2 (transcription termination factor 2)
- ASAH1 (N-acylsphingosine amidohydrolase 1)
- EPHA5 (EPH receptor A5)
- SLC20A1 (solute carrier family 20 member 1)
- SOX3 (SRY-box transcription factor 3)
- TTF1 (transcription termination factor 1)
- PHPT1 (phosphohistidine phosphatase 1)
- SLC26A7 (solute carrier family 26 member 7)
- ACHE (acetylcholinesterase (Yt blood group))
- JAG1 (jagged canonical Notch ligand 1)
- ALB (albumin)
- CNR2 (cannabinoid receptor 2)
- CSF1R (colony stimulating factor 1 receptor)
- DECR1 (2,4-dienoyl-CoA reductase 1)
- EFNA5 (ephrin A5)
- ENO2 (enolase 2)
- HHEX (hematopoietically expressed homeobox)
- HLA-A (major histocompatibility complex, class I, A)
- DNAJB1 (DnaJ heat shock protein family (Hsp40) member B1)
- LEP (leptin)
- NBN (nibrin)
- NOS2 (nitric oxide synthase 2)
- NRGN (neurogranin)
- PAX2 (paired box 2)
- PRL (prolactin)
- SERPINA7 (serpin family A member 7)
- THRB (thyroid hormone receptor beta)
- TNF (tumor necrosis factor)
- TRH (thyrotropin releasing hormone)
- VDR (vitamin D receptor)
- KSR1 (kinase suppressor of ras 1)
- NCOR1 (nuclear receptor corepressor 1)
- PDCD6 (programmed cell death 6)
- ZBTB20 (zinc finger and BTB domain containing 20)
- NLGN3 (neuroligin 3)
- DNAJC17 (DnaJ heat shock protein family (Hsp40) member C17)
- CHD7 (chromodomain helicase DNA binding protein 7)
- NLRP2 (NLR family pyrin domain containing 2)
- SEMA6A (semaphorin 6A)
- DUOXA1 (dual oxidase maturation factor 1)
- DNAJB1P1 (DNAJB1 pseudogene 1)

Disease: Congenital Hypothyroidism
UMLS: C0010308
